AS-252424
Homo sapiens, Probes & Drugs

Targets (7):
- PIK3CD (phosphatidylinositol-4,5-bisphosphate 3-kinase catalytic subunit delta): biochemical pActivity 4.7
- CSNK2A2 (casein kinase 2 alpha 2): biochemical pActivity 7.7
- PIK3CB (phosphatidylinositol-4,5-bisphosphate 3-kinase catalytic subunit beta): biochemical pActivity 4.7
- CSNK2A1 (casein kinase 2 alpha 1): biochemical pActivity 7.7
- PIK3CA (phosphatidylinositol-4,5-bisphosphate 3-kinase catalytic subunit alpha): inhibitor; biochemical pActivity 6.03
- CSNK2B (casein kinase 2 beta): biochemical pActivity 7.7
- PIK3CG (phosphatidylinositol-4,5-bisphosphate 3-kinase catalytic subunit gamma): inhibitor; biochemical pActivity 7.48
